microRNA set: metalloendopeptidase activity (GO:0004222)
Species: Homo sapiens
Database: miEAA, GO Annotations indirect mature

microRNAs (806):
hsa-let-7b-5p, hsa-let-7c-3p, hsa-let-7e-5p, hsa-miR-1-3p, hsa-miR-1-5p, hsa-miR-100-5p, hsa-miR-103a-3p, hsa-miR-106a-3p, hsa-miR-106b-3p, hsa-miR-106b-5p, hsa-miR-10a-3p, hsa-miR-10a-5p, hsa-miR-1179, hsa-miR-1180-3p, hsa-miR-1180-5p, hsa-miR-1182, hsa-miR-1185-5p, hsa-miR-1197, hsa-miR-1200, hsa-miR-122-5p, hsa-miR-1224-3p, hsa-miR-1224-5p, hsa-miR-1226-3p, hsa-miR-1226-5p, hsa-miR-1227-3p,
hsa-miR-1228-3p, hsa-miR-1236-3p, hsa-miR-1238-3p, hsa-miR-124-3p, hsa-miR-1245b-5p, hsa-miR-1250-3p, hsa-miR-1251-5p, hsa-miR-1252-3p, hsa-miR-1255b-2-3p, hsa-miR-1256, hsa-miR-1257, hsa-miR-125a-5p, hsa-miR-125b-5p, hsa-miR-126-3p, hsa-miR-126-5p, hsa-miR-1266-5p, hsa-miR-127-3p, hsa-miR-127-5p, hsa-miR-1270, hsa-miR-1272, hsa-miR-1273h-5p, hsa-miR-1275, hsa-miR-1277-5p, hsa-miR-1278, hsa-miR-128-3p,
hsa-miR-1283, hsa-miR-1289, hsa-miR-129-5p, hsa-miR-1295b-5p, hsa-miR-1296-3p, hsa-miR-1297, hsa-miR-1298-5p, hsa-miR-1299, hsa-miR-1301-5p, hsa-miR-1303, hsa-miR-1304-3p, hsa-miR-1304-5p, hsa-miR-1305, hsa-miR-130a-5p, hsa-miR-130b-3p, hsa-miR-130b-5p, hsa-miR-132-3p, hsa-miR-1323, hsa-miR-133a-3p, hsa-miR-133a-5p, hsa-miR-133b, hsa-miR-1343-5p, hsa-miR-135a-5p, hsa-miR-135b-5p, hsa-miR-137-3p,
hsa-miR-138-5p, hsa-miR-139-3p, hsa-miR-139-5p, hsa-miR-140-5p, hsa-miR-141-3p, hsa-miR-143-3p, hsa-miR-143-5p, hsa-miR-144-3p, hsa-miR-145-3p, hsa-miR-145-5p, hsa-miR-146a-5p, hsa-miR-146b-5p, hsa-miR-148a-3p, hsa-miR-148b-3p, hsa-miR-149-3p, hsa-miR-149-5p, hsa-miR-150-5p, hsa-miR-152-3p, hsa-miR-1538, hsa-miR-154-3p, hsa-miR-155-3p, hsa-miR-155-5p, hsa-miR-15a-5p, hsa-miR-15b-5p, hsa-miR-16-1-3p,
hsa-miR-16-5p, hsa-miR-17-5p, hsa-miR-181a-5p, hsa-miR-181b-5p, hsa-miR-181c-3p, hsa-miR-181c-5p, hsa-miR-181d-5p, hsa-miR-1827, hsa-miR-183-3p, hsa-miR-186-5p, hsa-miR-18a-5p, hsa-miR-1908-5p, hsa-miR-190a-3p, hsa-miR-190a-5p, hsa-miR-190b-5p, hsa-miR-1910-3p, hsa-miR-1912-3p, hsa-miR-1914-3p, hsa-miR-1915-5p, hsa-miR-192-5p, hsa-miR-193a-3p, hsa-miR-193a-5p, hsa-miR-193b-3p, hsa-miR-194-3p, hsa-miR-194-5p,
hsa-miR-195-5p, hsa-miR-196a-3p, hsa-miR-198, hsa-miR-19b-3p, hsa-miR-200b-3p, hsa-miR-200c-3p, hsa-miR-202-3p, hsa-miR-202-5p, hsa-miR-203a-3p, hsa-miR-203a-5p, hsa-miR-203b-3p, hsa-miR-204-5p, hsa-miR-205-3p, hsa-miR-208a-3p, hsa-miR-208a-5p, hsa-miR-208b-3p, hsa-miR-208b-5p, hsa-miR-21-5p, hsa-miR-211-5p, hsa-miR-2110, hsa-miR-2116-3p, hsa-miR-2116-5p, hsa-miR-2117, hsa-miR-214-3p, hsa-miR-214-5p,
hsa-miR-215-3p, hsa-miR-215-5p, hsa-miR-216a-3p, hsa-miR-218-5p, hsa-miR-219a-1-3p, hsa-miR-22-3p, hsa-miR-22-5p, hsa-miR-221-3p, hsa-miR-222-3p, hsa-miR-223-5p, hsa-miR-2276-3p, hsa-miR-2276-5p, hsa-miR-2277-3p, hsa-miR-2355-5p, hsa-miR-23a-3p, hsa-miR-23b-3p, hsa-miR-23c, hsa-miR-24-3p, hsa-miR-2467-3p, hsa-miR-2682-3p, hsa-miR-26a-1-3p, hsa-miR-26a-2-3p, hsa-miR-26a-5p, hsa-miR-26b-5p, hsa-miR-27a-3p,
hsa-miR-27b-3p, hsa-miR-27b-5p, hsa-miR-2861, hsa-miR-2909, hsa-miR-296-3p, hsa-miR-296-5p, hsa-miR-297, hsa-miR-29a-3p, hsa-miR-29b-1-5p, hsa-miR-29b-2-5p, hsa-miR-29b-3p, hsa-miR-29c-3p, hsa-miR-302a-3p, hsa-miR-302a-5p, hsa-miR-302b-3p, hsa-miR-302c-3p, hsa-miR-302d-3p, hsa-miR-302e, hsa-miR-3064-5p, hsa-miR-3065-5p, hsa-miR-3074-5p, hsa-miR-30a-5p, hsa-miR-30b-3p, hsa-miR-30b-5p, hsa-miR-30c-1-3p,
hsa-miR-30c-2-3p, hsa-miR-30c-5p, hsa-miR-30d-3p, hsa-miR-30d-5p, hsa-miR-30e-5p, hsa-miR-31-5p, hsa-miR-3116, hsa-miR-3120-5p, hsa-miR-3122, hsa-miR-3124-3p, hsa-miR-3126-5p, hsa-miR-3127-3p, hsa-miR-3128, hsa-miR-3135b, hsa-miR-3142, hsa-miR-3144-3p, hsa-miR-3148, hsa-miR-3149, hsa-miR-3150a-3p, hsa-miR-3152-5p, hsa-miR-3153, hsa-miR-3154, hsa-miR-3158-3p, hsa-miR-3161, hsa-miR-3163,
hsa-miR-3171, hsa-miR-3175, hsa-miR-3176, hsa-miR-3180-5p, hsa-miR-3183, hsa-miR-3184-5p, hsa-miR-3187-3p, hsa-miR-3197, hsa-miR-3198, hsa-miR-32-5p, hsa-miR-3202, hsa-miR-320a-3p, hsa-miR-325, hsa-miR-328-3p, hsa-miR-328-5p, hsa-miR-329-3p, hsa-miR-335-3p, hsa-miR-335-5p, hsa-miR-337-3p, hsa-miR-338-3p, hsa-miR-33a-5p, hsa-miR-33b-3p, hsa-miR-33b-5p, hsa-miR-34a-3p, hsa-miR-34a-5p,
hsa-miR-3529-3p, hsa-miR-3605-5p, hsa-miR-3609, hsa-miR-3612, hsa-miR-3613-3p, hsa-miR-3617-5p, hsa-miR-362-3p, hsa-miR-362-5p, hsa-miR-3621, hsa-miR-3622a-3p, hsa-miR-3622b-3p, hsa-miR-363-3p, hsa-miR-3646, hsa-miR-3652, hsa-miR-3657, hsa-miR-3658, hsa-miR-3662, hsa-miR-3663-5p, hsa-miR-3664-5p, hsa-miR-3679-3p, hsa-miR-3679-5p, hsa-miR-3680-3p, hsa-miR-3681-3p, hsa-miR-3685, hsa-miR-3688-3p,
hsa-miR-3689a-3p, hsa-miR-3689b-3p, hsa-miR-3689c, hsa-miR-3691-3p, hsa-miR-3692-5p, hsa-miR-370-5p, hsa-miR-3714, hsa-miR-371a-3p, hsa-miR-371a-5p, hsa-miR-371b-3p, hsa-miR-371b-5p, hsa-miR-372-3p, hsa-miR-372-5p, hsa-miR-373-3p, hsa-miR-373-5p, hsa-miR-374a-5p, hsa-miR-374b-5p, hsa-miR-377-3p, hsa-miR-378a-5p, hsa-miR-383-3p, hsa-miR-384, hsa-miR-3910, hsa-miR-3913-3p, hsa-miR-3913-5p, hsa-miR-3914,
hsa-miR-3915, hsa-miR-3921, hsa-miR-3922-3p, hsa-miR-3924, hsa-miR-3926, hsa-miR-3927-3p, hsa-miR-3928-3p, hsa-miR-3935, hsa-miR-3941, hsa-miR-3973, hsa-miR-423-5p, hsa-miR-424-5p, hsa-miR-425-5p, hsa-miR-4259, hsa-miR-4261, hsa-miR-4262, hsa-miR-4265, hsa-miR-4266, hsa-miR-4270, hsa-miR-4271, hsa-miR-4273, hsa-miR-4284, hsa-miR-4287, hsa-miR-4290, hsa-miR-4293,
hsa-miR-4294, hsa-miR-4296, hsa-miR-4309, hsa-miR-4312, hsa-miR-4314, hsa-miR-4318, hsa-miR-432-5p, hsa-miR-4322, hsa-miR-4328, hsa-miR-4422, hsa-miR-4427, hsa-miR-4430, hsa-miR-4433a-3p, hsa-miR-4435, hsa-miR-4441, hsa-miR-4447, hsa-miR-4455, hsa-miR-4465, hsa-miR-4469, hsa-miR-4470, hsa-miR-4472, hsa-miR-4475, hsa-miR-4476, hsa-miR-448, hsa-miR-4481,
hsa-miR-4482-3p, hsa-miR-4490, hsa-miR-4493, hsa-miR-4495, hsa-miR-449a, hsa-miR-4502, hsa-miR-4505, hsa-miR-450a-1-3p, hsa-miR-450b-5p, hsa-miR-4510, hsa-miR-4518, hsa-miR-451a, hsa-miR-451b, hsa-miR-452-5p, hsa-miR-4520-5p, hsa-miR-4522, hsa-miR-4524a-5p, hsa-miR-4524b-3p, hsa-miR-4524b-5p, hsa-miR-4531, hsa-miR-4534, hsa-miR-4540, hsa-miR-455-3p, hsa-miR-4633-3p, hsa-miR-4635,
hsa-miR-4639-3p, hsa-miR-4649-3p, hsa-miR-4651, hsa-miR-4653-5p, hsa-miR-4665-5p, hsa-miR-4666a-5p, hsa-miR-4667-5p, hsa-miR-4669, hsa-miR-4677-5p, hsa-miR-4680-5p, hsa-miR-4683, hsa-miR-4684-5p, hsa-miR-4685-3p, hsa-miR-4686, hsa-miR-4687-3p, hsa-miR-4689, hsa-miR-4690-3p, hsa-miR-4691-5p, hsa-miR-4693-5p, hsa-miR-4694-5p, hsa-miR-4695-3p, hsa-miR-4700-5p, hsa-miR-4701-5p, hsa-miR-4704-5p, hsa-miR-4708-5p,
hsa-miR-4709-3p, hsa-miR-4712-3p, hsa-miR-4712-5p, hsa-miR-4713-5p, hsa-miR-4715-3p, hsa-miR-4716-5p, hsa-miR-4717-3p, hsa-miR-4719, hsa-miR-4723-3p, hsa-miR-4723-5p, hsa-miR-4725-3p, hsa-miR-4728-3p, hsa-miR-4728-5p, hsa-miR-4729, hsa-miR-4735-5p, hsa-miR-4745-3p, hsa-miR-4745-5p, hsa-miR-4753-3p, hsa-miR-4753-5p, hsa-miR-4755-3p, hsa-miR-4757-5p, hsa-miR-4760-5p, hsa-miR-4768-3p, hsa-miR-4768-5p, hsa-miR-4770,
hsa-miR-4772-3p, hsa-miR-4773, hsa-miR-4774-5p, hsa-miR-4775, hsa-miR-4782-5p, hsa-miR-4786-5p, hsa-miR-4787-5p, hsa-miR-4789-3p, hsa-miR-4789-5p, hsa-miR-4793-5p, hsa-miR-4797-3p, hsa-miR-4799-5p, hsa-miR-4803, hsa-miR-484, hsa-miR-486-5p, hsa-miR-487a-3p, hsa-miR-488-3p, hsa-miR-489-3p, hsa-miR-490-3p, hsa-miR-491-5p, hsa-miR-495-3p, hsa-miR-497-5p, hsa-miR-499a-5p, hsa-miR-5002-5p, hsa-miR-500b-3p,
hsa-miR-500b-5p, hsa-miR-501-5p, hsa-miR-5011-5p, hsa-miR-502-3p, hsa-miR-503-5p, hsa-miR-504-3p, hsa-miR-505-3p, hsa-miR-506-3p, hsa-miR-507, hsa-miR-5094, hsa-miR-511-3p, hsa-miR-512-3p, hsa-miR-512-5p, hsa-miR-513a-5p, hsa-miR-513c-5p, hsa-miR-514a-3p, hsa-miR-514b-3p, hsa-miR-514b-5p, hsa-miR-515-3p, hsa-miR-515-5p, hsa-miR-516b-5p, hsa-miR-517-5p, hsa-miR-5189-3p, hsa-miR-5193, hsa-miR-5194,
hsa-miR-5195-3p, hsa-miR-5196-3p, hsa-miR-519d-3p, hsa-miR-519d-5p, hsa-miR-519e-3p, hsa-miR-519e-5p, hsa-miR-520a-3p, hsa-miR-520a-5p, hsa-miR-520b-3p, hsa-miR-520c-3p, hsa-miR-520d-3p, hsa-miR-520e-3p, hsa-miR-520g-3p, hsa-miR-520h, hsa-miR-524-5p, hsa-miR-525-5p, hsa-miR-526b-3p, hsa-miR-539-5p, hsa-miR-543, hsa-miR-544a, hsa-miR-544b, hsa-miR-545-3p, hsa-miR-545-5p, hsa-miR-548a-3p, hsa-miR-548a-5p,
hsa-miR-548ab, hsa-miR-548ac, hsa-miR-548ad-5p, hsa-miR-548ae-3p, hsa-miR-548ae-5p, hsa-miR-548ah-3p, hsa-miR-548ah-5p, hsa-miR-548aj-3p, hsa-miR-548ak, hsa-miR-548am-3p, hsa-miR-548am-5p, hsa-miR-548ao-5p, hsa-miR-548ap-5p, hsa-miR-548aq-3p, hsa-miR-548aq-5p, hsa-miR-548ar-3p, hsa-miR-548ar-5p, hsa-miR-548as-3p, hsa-miR-548as-5p, hsa-miR-548at-5p, hsa-miR-548au-5p, hsa-miR-548av-3p, hsa-miR-548ax, hsa-miR-548ay-5p, hsa-miR-548az-3p,
hsa-miR-548az-5p, hsa-miR-548b-3p, hsa-miR-548b-5p, hsa-miR-548bb-3p, hsa-miR-548bb-5p, hsa-miR-548c-3p, hsa-miR-548c-5p, hsa-miR-548d-3p, hsa-miR-548d-5p, hsa-miR-548e-3p, hsa-miR-548f-3p, hsa-miR-548h-3p, hsa-miR-548h-5p, hsa-miR-548i, hsa-miR-548j-3p, hsa-miR-548j-5p, hsa-miR-548o-3p, hsa-miR-548o-5p, hsa-miR-548s, hsa-miR-548t-5p, hsa-miR-548w, hsa-miR-548x-3p, hsa-miR-548y, hsa-miR-548z, hsa-miR-551b-5p,
hsa-miR-557, hsa-miR-5571-3p, hsa-miR-5571-5p, hsa-miR-5580-3p, hsa-miR-5580-5p, hsa-miR-5581-3p, hsa-miR-5582-3p, hsa-miR-5585-5p, hsa-miR-5586-3p, hsa-miR-559, hsa-miR-567, hsa-miR-5682, hsa-miR-5683, hsa-miR-5685, hsa-miR-5688, hsa-miR-5689, hsa-miR-5691, hsa-miR-5693, hsa-miR-5695, hsa-miR-5696, hsa-miR-5697, hsa-miR-5698, hsa-miR-570-3p, hsa-miR-5701, hsa-miR-5706,
hsa-miR-5707, hsa-miR-571, hsa-miR-572, hsa-miR-574-3p, hsa-miR-5787, hsa-miR-579-3p, hsa-miR-581, hsa-miR-586, hsa-miR-588, hsa-miR-589-5p, hsa-miR-590-3p, hsa-miR-593-3p, hsa-miR-599, hsa-miR-603, hsa-miR-605-3p, hsa-miR-607, hsa-miR-6077, hsa-miR-608, hsa-miR-6080, hsa-miR-6088, hsa-miR-609, hsa-miR-6124, hsa-miR-6126, hsa-miR-6127, hsa-miR-6128,
hsa-miR-6129, hsa-miR-6130, hsa-miR-6131, hsa-miR-6133, hsa-miR-615-3p, hsa-miR-616-5p, hsa-miR-620, hsa-miR-624-5p, hsa-miR-627-3p, hsa-miR-628-3p, hsa-miR-633, hsa-miR-637, hsa-miR-641, hsa-miR-642a-5p, hsa-miR-645, hsa-miR-646, hsa-miR-649, hsa-miR-6499-3p, hsa-miR-650, hsa-miR-6500-5p, hsa-miR-6502-5p, hsa-miR-6504-5p, hsa-miR-6507-3p, hsa-miR-651-5p, hsa-miR-6510-3p,
hsa-miR-6511a-3p, hsa-miR-6511a-5p, hsa-miR-6511b-3p, hsa-miR-6511b-5p, hsa-miR-6513-5p, hsa-miR-6514-3p, hsa-miR-6514-5p, hsa-miR-6516-5p, hsa-miR-655-3p, hsa-miR-659-3p, hsa-miR-660-3p, hsa-miR-661, hsa-miR-663a, hsa-miR-664b-3p, hsa-miR-665, hsa-miR-670-3p, hsa-miR-6715b-3p, hsa-miR-6722-5p, hsa-miR-6724-5p, hsa-miR-6728-3p, hsa-miR-6731-3p, hsa-miR-6731-5p, hsa-miR-6733-5p, hsa-miR-6734-5p, hsa-miR-6736-3p,
hsa-miR-6738-5p, hsa-miR-6739-3p, hsa-miR-6739-5p, hsa-miR-6742-3p, hsa-miR-6744-3p, hsa-miR-6747-3p, hsa-miR-6749-3p, hsa-miR-6751-5p, hsa-miR-6752-5p, hsa-miR-6754-5p, hsa-miR-6756-3p, hsa-miR-6756-5p, hsa-miR-6760-5p, hsa-miR-6762-5p, hsa-miR-6763-5p, hsa-miR-6765-3p, hsa-miR-6765-5p, hsa-miR-6766-5p, hsa-miR-6769a-3p, hsa-miR-6769b-3p, hsa-miR-6772-5p, hsa-miR-6773-3p, hsa-miR-6773-5p, hsa-miR-6779-5p, hsa-miR-6780a-3p,
hsa-miR-6780a-5p, hsa-miR-6780b-5p, hsa-miR-6781-3p, hsa-miR-6782-3p, hsa-miR-6785-5p, hsa-miR-6787-3p, hsa-miR-6787-5p, hsa-miR-6788-5p, hsa-miR-6792-3p, hsa-miR-6793-3p, hsa-miR-6794-3p, hsa-miR-6795-5p, hsa-miR-6796-3p, hsa-miR-6798-5p, hsa-miR-6803-5p, hsa-miR-6805-3p, hsa-miR-6805-5p, hsa-miR-6807-5p, hsa-miR-6809-3p, hsa-miR-6811-3p, hsa-miR-6811-5p, hsa-miR-6817-3p, hsa-miR-6819-3p, hsa-miR-6822-3p, hsa-miR-6823-5p,
hsa-miR-6825-5p, hsa-miR-6831-5p, hsa-miR-6832-3p, hsa-miR-6833-3p, hsa-miR-6834-5p, hsa-miR-6836-3p, hsa-miR-6838-5p, hsa-miR-6840-3p, hsa-miR-6842-3p, hsa-miR-6842-5p, hsa-miR-6845-3p, hsa-miR-6845-5p, hsa-miR-6849-3p, hsa-miR-6854-3p, hsa-miR-6854-5p, hsa-miR-6858-3p, hsa-miR-6858-5p, hsa-miR-6867-3p, hsa-miR-6869-5p, hsa-miR-6870-5p, hsa-miR-6871-3p, hsa-miR-6872-3p, hsa-miR-6873-3p, hsa-miR-6873-5p, hsa-miR-6874-5p,
hsa-miR-6875-3p, hsa-miR-6875-5p, hsa-miR-6876-5p, hsa-miR-6877-3p, hsa-miR-6878-3p, hsa-miR-6878-5p, hsa-miR-6879-3p, hsa-miR-6881-3p, hsa-miR-6882-3p, hsa-miR-6882-5p, hsa-miR-6883-5p, hsa-miR-6885-3p, hsa-miR-6885-5p, hsa-miR-6887-5p, hsa-miR-6888-3p, hsa-miR-6888-5p, hsa-miR-6890-3p, hsa-miR-6892-3p, hsa-miR-7-1-3p, hsa-miR-7-2-3p, hsa-miR-7-5p, hsa-miR-708-5p, hsa-miR-7109-5p, hsa-miR-7110-3p, hsa-miR-7110-5p,
hsa-miR-7111-3p, hsa-miR-7111-5p, hsa-miR-7113-3p, hsa-miR-7114-3p, hsa-miR-7114-5p, hsa-miR-7151-5p, hsa-miR-7152-5p, hsa-miR-7153-3p, hsa-miR-7153-5p, hsa-miR-7155-5p, hsa-miR-7156-5p, hsa-miR-7158-3p, hsa-miR-7158-5p, hsa-miR-7159-3p, hsa-miR-7162-3p, hsa-miR-760, hsa-miR-767-3p, hsa-miR-767-5p, hsa-miR-770-5p, hsa-miR-7843-3p, hsa-miR-7850-5p, hsa-miR-7856-5p, hsa-miR-7974, hsa-miR-7977, hsa-miR-802,
hsa-miR-8055, hsa-miR-8057, hsa-miR-8061, hsa-miR-8081, hsa-miR-8082, hsa-miR-8085, hsa-miR-8089, hsa-miR-8485, hsa-miR-875-3p, hsa-miR-875-5p, hsa-miR-877-3p, hsa-miR-877-5p, hsa-miR-887-5p, hsa-miR-889-5p, hsa-miR-892a, hsa-miR-892b, hsa-miR-9-3p, hsa-miR-9-5p, hsa-miR-92a-3p, hsa-miR-92b-3p, hsa-miR-93-3p, hsa-miR-93-5p, hsa-miR-935, hsa-miR-939-3p, hsa-miR-939-5p,
hsa-miR-942-3p, hsa-miR-942-5p, hsa-miR-944, hsa-miR-98-5p, hsa-miR-99a-3p, hsa-miR-99b-3p
